# apicolateral plasma membrane

Organism: Caenorhabditis elegans
Source: Gene Ontology annotations
Aspect: cellular component
Evidence codes: IDA direct assay

The apical end of the lateral plasma membrane of epithelial cells.

Genes annotated directly (2):
- ajm-1 (Apical junction molecule;Apical junction molecule ajm-1): located in, IDA PMID:10811831
- kri-1 (FERM domain-containing protein): located in, IDA PMID:16530050

Identifier: GO:0016327
Synonyms: apical lateral plasma membrane
Parent terms: is a plasma membrane region
